Organism: Drosophila melanogaster
Source: FlyEnrichr library GO Biological Process GeneRIF
Set type: genes linked to the term through PubMed papers that mention both

Genes (15):
- Act88F (Actin 88F)
- Actn (alpha actinin)
- Cf2 (Chorion factor 2)
- dia (diaphanous)
- dpp (decapentaplegic)
- Egfr (Epidermal growth factor receptor)
- hang (hangover)
- how (held out wings)
- Mef2 (Myocyte enhancer factor 2)
- myo (myoglianin)
- Notum (notum)
- retn (retained)
- Sesn (Sestrin)
- mTor (mechanistic Target of rapamycin)
- wg (wingless)

Set: negative regulation of muscle organ development (GO:0048635)
